Organism: Arabidopsis thaliana
Source: Gene Ontology annotations
Aspect: cellular component
Evidence codes: IDA direct assay

Genes annotated directly (1):
- AT2G46040 (ARID/BRIGHT AND ELM2 DNA-binding domain-containing protein): located in, IDA PMID:25057814

GO term: microsporocyte nucleus
The nucleus of the microsporocyte. The microsporocyte is a diploid cell in which meiosis will occur, resulting in four microspores. A microspore is a spore that, in vascular plants, gives rise to a male gametophyte.
Identifier: GO:0048556
Synonyms: microspore mother cell nucleus; pollen mother cell nucleus
Parent terms: is a nucleus
